Mycobacterium Isocitrate lyase (MycB icl)
Therapeutic Target Database, literature-reported target

Gene: MycB icl
Synonyms: Isocitratase; Isocitrase; ICL
Class: Carbon-carbon lyase
EC number: EC 4.1.3.1
Function: Catalyzes the formation of succinate and glyoxylate from isocitrate, a key step of the glyoxylate cycle. May be involved in the assimilation of one-carbon compounds via the isocitrate lyase- positive serine pathway.

Drugs by highest clinical status
Investigative: 2,2',3-Tribromo-4,4',5,5'-tetrahydroxybibenzyl (inhibitor); Bis(2,3-dibromo-4,5-dihydroxyphenyl)ether (inhibitor); 3-bromopyruvate (inhibitor); Bis(3-bromo-4,5-dihydroxyphenyl)methanone (inhibitor); 5,5'-methylenebis(3,4-dibromobenzene-1,2-diol) (inhibitor); Glyoxalate, Glyoxylate (inhibitor); 3-nitropropionate (inhibitor); Hydrohalisulfate 1 (inhibitor); Halisulfate 1 (inhibitor)
